Organism: Mus musculus
Source: Mouse Genome Informatics, Mammalian Phenotype annotations of single-gene genotypes

Genes whose perturbation gives this phenotype (3):
- Cnr1 (cannabinoid receptor 1): Cnr1<tm1.1Kpm>/Cnr1<tm1.1Kpm> PMID:24719095
- Drd3 (dopamine receptor D3): Drd3<tm1Dac>/Drd3<tm1Dac> PMID:11988344
- Mpdz (multiple PDZ domain crumbs cell polarity complex component): Mpdz<Gt(XG734)Byg>/Mpdz<+> PMID:24118405

Phenotype: increased behavioral withdrawal response
increase in the intensity or duration of behaviors displayed after discontinuation of an addictive substance
Identifier: MP:0009775
Synonyms: increased behavioural withdrawal response
Parent terms: is a abnormal behavioral withdrawal response
